transcription elongation-coupled chromatin remodeling
Mus musculus, Gene Ontology annotations

A chromatin remodeling process that reestablishes the chromatin structure following the passage of RNA polymerase II during transcription elongation, thus preventing cryptic transcription initiation.

Identifier: GO:0140673
Synonyms: co-transcriptional chromatin reassembly; euchromatin maintenance during transcription elongation; maintenance of chromatin integrity during transcription elongation by RNAPII; maintenance of transcriptionally active chromatin during transcription elongation; transcription elongation coupled chromatin remodeling; transcriptional elongation-coupled chromatin remodeling
Parent terms: is a chromatin remodeling; part of transcription elongation by RNA polymerase II
Aspect: biological process
Evidence codes: IBA biological aspect of ancestor; IEA electronic annotation; IMP mutant phenotype; ISO sequence orthology; ISS sequence or structural similarity

Genes annotated directly (9):
- Usp15 (ubiquitin specific peptidase 15): involved in, ISS; IBA; IEA; ISO
- Zmynd11 (zinc finger, MYND domain containing 11): involved in, IBA
- Supt16 (SPT16, facilitates chromatin remodeling subunit): involved in, IBA; ISO
- Epop (elongin BC and polycomb repressive complex 2 associated protein): involved in, IMP PMID:27863226
- Supt6 (SPT6, histone chaperone and transcription elongation factor): involved in, IMP PMID:23503590; IEA; ISO
- Brd2 (bromodomain containing 2): involved in, ISS; ISO
- Glyr1 (glyoxylate reductase 1 homolog (Arabidopsis)): involved in, IBA; ISO
- Sart3 (squamous cell carcinoma antigen recognized by T cells 3): involved in, ISS; IEA; ISO
- Usp7 (ubiquitin specific peptidase 7): involved in, IMP PMID:27863226

Genes annotated directly: involved in, IEA (5):
Asf1a Asf1b Iws1 Supt4a Supt4b

Genes annotated directly: involved in, IEA; ISO (4):
- Hira (histone cell cycle regulator)
- Brd3 (bromodomain containing 3)
- Ssrp1 (structure specific recognition protein 1)
- Cdk9 (cyclin dependent kinase 9)
